Organism: Homo sapiens
Source: Enrichr library Rare Diseases AutoRIF Gene Lists
Set type: genes associated with a disease
Resource: https://amp.pharm.mssm.edu/geneshot/

Genes (114):
CRYAB, TNC, FOS, CD40, MAL, MTM1, PTEN, COL1A1, ASL, RHOA, AGTR1, GATA4, MPI, RAF1, CAD, TYR, AGTR2, TF, CCS, RHO, TGFB1, TPM3, CACNA1C, ACTC1, MYL3,
MSN, KRAS, JPH2, GAL, APCS, NMS, SCO2, VWF, TPTE, EMD, PLN, IGF1R, LGALS3, MTO1, ACE, LAMP2, TNF, PTS, LMNA, BAX, CAV3, GLS, HP, KCNQ1, MMUT,
RYR1, ATP2A2, SCD, RYR3, COIL, TTPA, FHL1, PTPN11, HRAS, IL6, GSK3B, RYR2, CASP3, TPM1, TNNI3, BRAF, CYP11B2, KIT, TG, MYH7, TMEM70, CRP, TTR, TNNI3K, HBA1,
BAD, VCL, MYC, TNNT2, C3, POLE, PRKAG2, VIP, CSRP3, SCN5A, MYBPC3, ABO, NOS3, ACTN2, MTOR, TCAP, CA2, SRI, ADRB2, ACTA1, ADRB1, SOS1, TTN, CD36, NODAL,
ANG, CAV1, REN, NAV1, TNNC1, MPG, DSE, MALL, GAA, MYH6, GLA, MVP, AGT, MYL2

Gene set: Subvalvular aortic stenosis
